Gene list: Enhanced Cued Conditioning Behavior (MP:0009455)
Species: Mus musculus
Database: Enrichr library KOMP2 Mouse Phenotypes 2022
Set type: genes associated with a phenotype
Resource: https://www.mousephenotype.org/

Genes (9):
Nsg2 Pald1 Tasor Emd Tent5a Nufip1 Sla2 Tmem132e Tulp4
